Organism: Canis lupus familiaris
Source: Gene Ontology annotations
Aspect: cellular component
Evidence codes: IEA electronic annotation

Genes annotated directly (4):
- A0A8I3NZ01: located in, IEA
- ALKBH5 (alkB homolog 5, RNA demethylase): is active in, IEA
- PSPC1 (paraspeckle component 1): is active in, IEA | located in, IEA
- SFPQ (splicing factor proline and glutamine rich): located in, IEA

GO term: paraspeckles
Discrete subnuclear bodies in the interchromatin nucleoplasmic space, often located adjacent to nuclear specks. 10-20 paraspeckles are typically found in human cell nuclei.
Identifier: GO:0042382
Parent terms: is a nuclear ribonucleoprotein granule
